# tin mesoporphyrin

Organism: Homo sapiens
Source: Harmonizome dataset CTD Gene-Chemical Interactions
Set type: chemical
Association: gene-chemical associations by manual literature curation
Measurement: association by literature curation

Genes (16):
- AKT1 (AKT serine/threonine kinase 1)
- BCL2L1 (BCL2 like 1)
- CYP1A1 (cytochrome P450 family 1 subfamily A member 1)
- CYP1A2 (cytochrome P450 family 1 subfamily A member 2)
- EPO (erythropoietin)
- HMOX1 (heme oxygenase 1)
- HMOX2 (heme oxygenase 2)
- IL11 (interleukin 11)
- NOS2 (nitric oxide synthase 2)
- NOS3 (nitric oxide synthase 3)
- SLC25A1 (solute carrier family 25 member 1)
- SLC25A10 (solute carrier family 25 member 10)
- SLC25A19 (solute carrier family 25 member 19)
- SLC25A20 (solute carrier family 25 member 20)
- SLC35B2 (solute carrier family 35 member B2)
- SOD3 (superoxide dismutase 3)

Link: http://ctdbase.org/detail.go?type=chem&acc=C055421
